# neurotrophin TRK receptor signaling pathway

Organism: Macaca mulatta
Source: Gene Ontology annotations
Aspect: biological process
Evidence codes: IBA biological aspect of ancestor; IEA electronic annotation

The series of molecular signals initiated by neurotrophin binding to its receptor on the surface of a target cell where the receptor possesses tyrosine kinase activity, and ending with the regulation of a downstream cellular process, e.g. transcription.

Genes annotated directly (4):
- ZFYVE27 (zinc finger FYVE-type containing 27): involved in, IBA
- A0A1D5QE29: involved in, IEA
- AKT1S1 (AKT1 substrate 1): involved in, IEA
- NTRK1 (neurotrophic receptor tyrosine kinase 1): involved in, IEA

Identifier: GO:0048011
Synonyms: tropomyosin-receptor-kinase signaling
Parent terms: is a cell surface receptor protein tyrosine kinase signaling pathway; is a neurotrophin signaling pathway
